Organism: Homo sapiens
Source: ChEA3 tissue library, lymphatic
Content: genes co-expressed with the factor in samples of this tissue

Co-expressed genes (300):
PHC3, ELK4, ZNF652, SIN3A, ZNF708, PRRC2C, ZNF675, FBXL20, SMCR8, ZNF430, AGO3, RC3H1, KMT2A, KAT6A, MBP, ZNF506, PRDM2, BPTF, CHD2, REL, NUAK2, ZNF264, TNRC6B, P2RY10, KANSL1,
ZBTB25, DDX6, LNPEP, PIKFYVE, RAB3IP, KMT2E, TRIM38, SETD2, ZC3H12D, BICRAL, MALT1, ZDHHC2, ZNF527, BBX, SBNO1, PHF20, TMEM154, OMA1, ZHX2, ZNF8, ARID4B, TAOK3, CCDC186, DAPP1, TLR6,
C12orf42, USF3, OTULIN, CDC42SE2, USP24, TUT4, ZNF253, DDI2, CBL, PCF11, ATXN7L1, SSH2, DENND4A, ZNF14, MYCBP2, TMEM268, ZNF585A, PHF12, GATAD2B, SELL, DMXL1, ZNF568, LY9, AKAP10, ZNF419,
SCAF8, HELB, PHLPP2, CRLF3, ZCCHC2, AFTPH, MARF1, HIVEP1, ZNF134, NCOA3, EZR, RAB30, ELF1, ZNF782, LPAR5, SPG11, LPIN1, TCEANC2, RFX7, PGBD4, ANKHD1, ZNF585B, TMEM170A, ABHD18, BACH2,
FNBP1, JMJD1C, THAP6, SIDT1, EVI2B, ASXL2, FCMR, GLYATL1B, SFMBT1, TRAF3, BOD1L1, ZNF233, DOCK11, SYNRG, XRN1, ZNF350, SLC25A30, PPM1K, TMED8, BCL2, BRD10, NSD1, TET2, TMEM131, ZNF587B,
GVINP1, NIN, IKZF1, SMCHD1, CTD-2245F17.3, CTD-2010I16.1, ZNF43, CHD7, SUDS3, FAM117B, CEP350, CEP97, PHF3, ITSN2, PRR14L, RHBDD1, ZNF791, POU2F1, DDX18, PPTC7, MED13, PIAS1, LRP2BP, BIRC3, PLPP5,
CNOT1, ICE1, BRWD3, ABCC1, NR3C1, ASH1L, ZNF626, RESF1, ZNF398, LYRM7, ZNF776, SNX27, CCDC174, LAPTM5, C4orf36, ZNF737, TMEM106A, MCM9, TMEM41B, RSF1, RNFT2, EP300, GNA13, RIPOR2, CNTRL,
HINFP, FGF9, ZSCAN12, GGA2, COL19A1, RBM33, SLC12A6, CHST11, TAF3, KDM4C, IRGQ, RP11-169L17.3, RNF169, SECISBP2L, RUNDC1, DHX36, FAM13B, KDM5A, SESN3, WHAMM, NUP153, WAPL, CTD-2207O23.3, TAB2, CTC-412M14.5,
BAZ2A, C12orf76, AC002400.1, TUT7, SETDB2, CYB5R5, NPAT, SLC38A1, BAZ1A, SETD5, ATP5MFP6, RSBN1, ZNF483, MGA, CLEC2D, CTD-2017C7.3, TRABD2A, RP11-568G11.4, BTLA, NIPBL, ANKRD12, ST6GAL1, DTWD2, CCR7, NPAP1,
SNX25, PLEKHG7, DOP1B, RP11-534L6.3, KDM2B, RHD, HMGN1P2, ZNF551, CCNI, RNMT, LEMD3, AKAP11, ZNF329, TYW5, SP110, JARID2, MED1, EMSY, RP11-397P13.6, ZNF510, KDM2A, GPBP1, RP5-1100E15.4, SEC24B, EIF4EP1,
ZC3HAV1, BRAF, MAP3K2, SCAF11, CYTH1, USP34, ZFC3H1, USPL1, MLANA, UTP23, ZNF557, IKZF3, FAM120C, MAP3K9, PTCD2, PCNX2, RALGAPA1, CTC-281F24.3, RP11-201O14.1, TLR1, AGO1, NIPA2, SETX, TSPYL1, ZNF852,
TNFRSF13C, FOXP1, GPR183, RP11-111M22.2, ATM, RP11-792A8.1, ZNF552, VCPIP1, SLC15A4, ZNF800, GRK3, TMEM192, ZNF101, HOOK3, TCP11L2, ZNF107, TTC9, CD80, ZNF141, GPR18, DDX50P1, BEND4, FCAR, FLACC1, ZNF37A

Transcription factor: ZBTB24 (zinc finger and BTB domain containing 24)
